Organism: Rattus norvegicus
Source: Alliance of Genome Resources disease annotations
Evidence codes: IEA electronic annotation

Associated genes (1):
- Fkbp6 (FKBP prolyl isomerase family member 6): implicated via orthology, IEA based on FKBP6 (Hsa)

Disease: spermatogenic failure 77
A spermatogenic failure characterized by extreme oligozoospermia or azoospermia that has material basis in homozygous or compound heterozygous mutation in the FKBP6 gene on chromosome 7q11.23.
Identifier: DOID:0070576
Synonyms: SPGF77
Parent terms: is a autosomal recessive disease; is a spermatogenic failure
